ING4 (inhibitor of growth family member 4)
Homo sapiens, TFLink, small- and large-scale evidence

Targets (15):
- NGF (nerve growth factor)
- CDKN1A (cyclin dependent kinase inhibitor 1A)
- CCND1 (cyclin D1)
- NTRK1 (neurotrophic receptor tyrosine kinase 1)
- CASP3 (caspase 3)
- CDKN1B (cyclin dependent kinase inhibitor 1B)
- TP53 (tumor protein p53)
- CXCL8 (C-X-C motif chemokine ligand 8)
- ARL6IP5 (ARF like GTPase 6 interacting protein 5)
- BAX (BCL2 associated X, apoptosis regulator)
- PTGS2 (prostaglandin-endoperoxide synthase 2)
- ANGPT1 (angiopoietin 1)
- SKP2 (S-phase kinase associated protein 2)
- SPP1 (secreted phosphoprotein 1)
- BCL2 (BCL2 apoptosis regulator)
